Organism: Homo sapiens
Source: Harmonizome dataset GO Biological Process Annotations 2023
Set type: biological process
Association: gene-biological process associations from curated gene annotations
Measurement: association by literature curation

Genes (8):
NFAT5, TLR3, YBX3, EPO, AQP1, ARHGEF2, RCSD1, ICOSLG

Gene set: hyperosmotic response
Any process that results in a change in state or activity of a cell or an organism (in terms of movement, secretion, enzyme production, gene expression, etc.) as a result of detection of, or exposure to, a hyperosmotic environment, i.e. an environment with a higher concentration of solutes than the organism or cell. (Gene Ontology, GO_0006972)
Link: http://amigo.geneontology.org/amigo/term/GO_0006972
